# congenital stationary night blindness autosomal dominant 3

Organism: Rattus norvegicus
Source: Rat Genome Database disease ontology annotations
Evidence codes: ISO sequence orthology

A congenital stationary night blindness characterized by autosomal dominant inheritance that has material basis in heterozygous mutation in the GNAT1 gene on chromosome 3p21.

Genes annotated directly (1):
- Gnat1 (G protein subunit alpha transducin 1): ISO from CTD; ISO from OMIM; ISO from ClinVar PMID:11095744

Identifier: DOID:0110715
Synonyms: CSNBAD3; Nougaret type congenital stationary night blindness
Parent terms: is a congenital stationary night blindness; is a autosomal dominant disease
